SM1R.app
Caenorhabditis elegans, Alliance of Genome Resources curated wild-type expression

Diagonal tail muscle cell of pedigree SM1R.app.

Identifier: WBbt:0007304
Parent terms: is a post-embryonic cell; is a diagonal muscle right

Genes expressed here (1):
- dig-1 (Mesocentin): (Nematoda Life Stage, in situ reporter) PMID:16887823
